Organism: Bos taurus
Source: Gene Ontology annotations
Aspect: biological process
Evidence codes: IEA electronic annotation

Genes annotated directly (1):
- CNTNAP1 (contactin associated protein 1): involved in, IEA

GO term: paranodal junction maintenance
The maintenance of a paranodal junction, a highly specialized cell-cell junction found in vertebrates, which forms between a neuron and a glial cell, and has structural similarity to Drosophila septate junctions. A paranodal junction flanks the node of Ranvier in myelinated nerve, electrically isolates the myelinated from unmyelinated nerve segments, and physically separates the voltage-gated sodium channels at the node from the cluster of potassium channels underneath the myelin sheath.
Identifier: GO:1990227
Synonyms: axoglial septate junction maintenance; paranodal axoglial junction maintenance; paranodal septate maintenance
Parent terms: is a cell-cell junction maintenance
